Organism: Aspergillus nidulans FGSC A4
Source: Gene Ontology annotations
Aspect: molecular function
Evidence codes: IEA electronic annotation

Genes annotated directly (1):
- ANIA_03874 (protein aglF): enables, IEA

GO term: galactinol-sucrose galactosyltransferase activity
Catalysis of the reaction: sucrose + 1-alpha-D-galactosyl-myo-inositol = raffinose + myo-inositol.
Identifier: GO:0047274
Synonyms: galactinol:sucrose 6-galactosyl transferase activity; galactosyltransferase, galactinol-sucrose; raffinose synthase activity
Parent terms: is a galactosyltransferase activity
